# Adenosine 5'-[gamma-thio]triphosphate

Organism: Homo sapiens
Source: Probes & Drugs

Targets (11):
- P2RX2 (purinergic receptor P2X 2): cellular pActivity 5.82
- P2RY12 (purinergic receptor P2Y12): biochemical pActivity 5.89
- P2RY1 (purinergic receptor P2Y1): partial agonist; biochemical pActivity 7.4
- P2RX4 (purinergic receptor P2X 4): cellular pActivity 5.64
- P2RX6 (purinergic receptor P2X 6): biochemical pActivity 5.89
- P2RY13 (purinergic receptor P2Y13): agonist; biochemical pActivity 5.5
- P2RX1 (purinergic receptor P2X 1): biochemical pActivity 5.64
- P2RY11 (purinergic receptor P2Y11): agonist; biochemical pActivity 5.2; cellular pActivity 7.2
- P2RX5 (purinergic receptor P2X 5): biochemical pActivity 6.22
- P2RY2 (purinergic receptor P2Y2): biochemical pActivity 5.76; cellular pActivity 5.76
- P2RX3 (purinergic receptor P2X 3): biochemical pActivity 6.16
